Plasmodium falciparum malaria
Saccharomyces cerevisiae S288C, Alliance of Genome Resources disease annotations

A malaria described as a severe form of the disease caused by a parasite Plasmodium falciparum, which is marked by irrregular recurrence of paroxysms and prolonged or continuous fever.

Identifier: DOID:14067
Synonyms: falciparum malaria; malaria fever, subtertian; malignant tertian fever
Parent terms: is a malaria
Evidence codes: IEA electronic annotation

Associated genes (1):
- ZWF1 (glucose-6-phosphate dehydrogenase): implicated via orthology, IEA based on G6PD (Hsa)
